Organism: Xenopus laevis
Source: Gene Ontology annotations
Aspect: biological process
Evidence codes: ISS sequence or structural similarity

Genes annotated directly (1):
- rho.2.L (rhodopsin, gene 2 L homeolog): acts upstream of or within, ISS

Further genes annotated to more specific terms (1):
gnat1.L

GO term: G protein-coupled opsin signaling pathway
A G protein-coupled receptor signaling pathway that starts with an opsin being activated by a photon, and ending with the light signal being trasmitted through the synapses. The signal can be transmitted via different Galpha subunits types: Go, Gs, Gq, and Gt.
Identifier: GO:0016056
Synonyms: G protein-mediated opsin signaling pathway; rhodopsin mediated phototransduction; rhodopsin mediated signalling pathway; rhodopsin signaling
Parent terms: is a G protein-coupled receptor signaling pathway; is a phototransduction; is a cellular response to light stimulus; part of phototransduction, visible light
Child terms with annotated genes: transducin-mediated opsin signaling pathway (2)
